Organism: Homo sapiens
Source: Enrichr library DisGeNET
Set type: genes associated with a disease
Resource: https://www.disgenet.org

Genes (28):
- DUOX2 (dual oxidase 2)
- DUOXA2 (dual oxidase maturation factor 2)
- FOXE1 (forkhead box E1)
- GLIS3 (GLIS family zinc finger 3)
- GNAS (GNAS complex locus)
- HESX1 (HESX homeobox 1)
- IGSF1 (immunoglobulin superfamily member 1)
- IYD (iodotyrosine deiodinase)
- KAT6B (lysine acetyltransferase 6B)
- LHX3 (LIM homeobox 3)
- LHX4 (LIM homeobox 4)
- NKX2-1 (NK2 homeobox 1)
- NKX2-5 (NK2 homeobox 5)
- OTX2 (orthodenticle homeobox 2)
- PAX8 (paired box 8)
- POU1F1 (POU class 1 homeobox 1)
- PRKAR1A (protein kinase cAMP-dependent type I regulatory subunit alpha)
- PROP1 (PROP paired-like homeobox 1)
- SLC26A4 (solute carrier family 26 member 4)
- SLC5A5 (solute carrier family 5 member 5)
- SOX3 (SRY-box transcription factor 3)
- TBL1X (transducin beta like 1 X-linked)
- THRA (thyroid hormone receptor alpha)
- TPO (thyroid peroxidase)
- TRHR (thyrotropin releasing hormone receptor)
- TSHB (thyroid stimulating hormone subunit beta)
- TSHR (thyroid stimulating hormone receptor)
- TTF2 (transcription termination factor 2)

Set: Thyroid Agenesis
